positive regulation of natural killer cell chemotaxis
Macaca mulatta, Gene Ontology annotations

Any process that activates or increases the frequency, rate or extent of natural killer cell chemotaxis.

Identifier: GO:2000503
Parent terms: is a positive regulation of lymphocyte chemotaxis; is a regulation of natural killer cell chemotaxis
Regulates: positively regulates natural killer cell chemotaxis
Aspect: biological process
Evidence codes: IEA electronic annotation; ISS sequence or structural similarity

Genes annotated directly (3):
- CCL3 (chemokine (C-C motif) ligand 3): involved in, ISS
- CCL5 (C-C motif chemokine ligand 5): involved in, IEA
- CCL7 (C-C motif chemokine ligand 7): involved in, IEA
